Organism: Mus musculus
Source: miEAA, miRWalk GO mature

microRNAs (24):
mmu-let-7b-5p mmu-miR-124-3p mmu-miR-136-5p mmu-miR-149-5p mmu-miR-15a-5p mmu-miR-17-5p mmu-miR-181a-5p mmu-miR-190a-5p mmu-miR-19b-3p mmu-miR-223-3p mmu-miR-24-3p mmu-miR-26a-5p mmu-miR-297a-5p mmu-miR-301b-3p mmu-miR-30e-5p mmu-miR-324-3p mmu-miR-340-5p mmu-miR-34b-5p mmu-miR-425-5p mmu-miR-451a mmu-miR-541-5p mmu-miR-758-3p mmu-miR-7b-5p mmu-miR-9-5p

microRNA set: GO0007628 adult walking behavior
